Organism: Rattus norvegicus
Source: Gene Ontology annotations
Aspect: biological process
Evidence codes: IBA biological aspect of ancestor; IEA electronic annotation; ISO sequence orthology

Genes annotated directly (5):
- Lig4 (DNA ligase 4): involved in, IBA; ISO
- Pold1 (DNA polymerase delta 1, catalytic subunit): involved in, IBA; ISO
- Pold3 (DNA polymerase delta 3, accessory subunit): involved in, IBA; ISO
- Pole (DNA polymerase epsilon, catalytic subunit): involved in, IBA; IEA; ISO
- Polk (DNA polymerase kappa): involved in, IEA; ISO

Shown not to apply (1):
- Polb (DNA polymerase beta): involved in, ISO

GO term: nucleotide-excision repair, DNA gap filling
Repair of the gap in the DNA helix by DNA polymerase and DNA ligase after the portion of the strand containing the lesion has been removed by pyrimidine-dimer repair enzymes.
Identifier: GO:0006297
Parent terms: is a DNA metabolic process; part of nucleotide-excision repair
